Organism: Homo sapiens
Source: Gene Ontology annotations
Aspect: cellular component
Evidence codes: IBA biological aspect of ancestor; IDA direct assay; IEA electronic annotation; IPI physical interaction; TAS traceable author statement

Genes annotated directly (16):
- APOA1 (apolipoprotein A1): part of, IDA PMID:15464323; IDA PMID:210174; IDA PMID:21571275; TAS PMID:27477018; 3 more
- APOA2 (apolipoprotein A2): part of, IDA PMID:17264082; IDA PMID:210174; TAS PMID:27477018; IDA PMID:3104518
- APOA4 (apolipoprotein A4): part of, IDA PMID:3095477; IBA
- APOA5 (apolipoprotein A5): part of, IDA PMID:15528295; IBA
- APOC1 (apolipoprotein C1): part of, IDA PMID:15576844; IBA
- APOC4 (apolipoprotein C4): part of, IDA PMID:12700345; IBA
- APOE (apolipoprotein E): part of, IDA PMID:14754908; IDA PMID:210174; IDA PMID:22138302; IDA PMID:2280190; 3 more
- APOH (apolipoprotein H): part of, IDA PMID:222615
- APOL1 (apolipoprotein L1): part of, IDA PMID:9325276
- APOM (apolipoprotein M): part of, IDA PMID:22204862; IBA; IEA
- APP (amyloid beta precursor protein): part of, IDA PMID:22138302; IPI with APOA1 PMID:9211985
- CETP (cholesteryl ester transfer protein): part of, IDA PMID:3104518; IEA; IBA
- LCAT (lecithin-cholesterol acyltransferase): part of, IDA PMID:3104518
- PLA2G7 (phospholipase A2 group VII): part of, IDA PMID:11590221
- PLTP (phospholipid transfer protein): part of, IDA PMID:9132017
- PON1 (paraoxonase 1): part of, TAS PMID:10479665; IDA PMID:15721011

Further genes annotated to more specific terms (4):
APOC2, APOC3, CLU, HPR

GO term: high-density lipoprotein particle
A lipoprotein particle with a high density (typically 1.063-1.21 g/ml) and a diameter of 5-10 nm that contains APOAs and may contain APOCs and APOE; found in blood and carries lipids from body tissues to the liver as part of the reverse cholesterol transport process.
Identifier: GO:0034364
Synonyms: HDL complex; HDL particle; high-density lipoprotein class complex
Parent terms: is a plasma lipoprotein particle
Child terms with annotated genes: discoidal high-density lipoprotein particle (2); spherical high-density lipoprotein particle (8)
